# esophageal cancer

Organism: Homo sapiens
Source: Alliance of Genome Resources disease annotations
Evidence codes: IAGP association of genotype and phenotype; IDA direct assay; IEA electronic annotation; IEP expression pattern; IMP mutant phenotype

A gastrointestinal system cancer that is located in the esophagus.

Associated genes (32):
- MYD88 (MYD88 innate immune signal transduction adaptor): marker, IEP PMID:24527027
- GSTM1 (glutathione S-transferase mu 1): implicated, IAGP PMID:11833070; IAGP PMID:26782562; IAGP PMID:23749488; 1 more
- GSTT1 (glutathione S-transferase theta 1): implicated, IAGP PMID:23749488
- SEC14L6 (SEC14 like lipid binding 6): implicated via orthology, IEA based on SEC14 (Sce)
- HMOX1 (heme oxygenase 1): marker via orthology, IEA based on Hmox1 (Rno)
- MIR155 (microRNA 155): marker, IEP PMID:29660336
- IL1B (interleukin 1 beta): marker, IEP PMID:26603620
- CYP24A1 (cytochrome P450 family 24 subfamily A member 1): marker, IEP PMID:14760115
- MXI1 (MAX interactor 1, dimerization protein): implicated via orthology, IEA based on Mxi1 (Rno)
- SEC14L5 (SEC14 like lipid binding 5): implicated via orthology, IEA based on SEC14 (Sce)
- CXCL3 (C-X-C motif chemokine ligand 3): marker via orthology, IEA based on Cxcl1 (Rno)
- FGF2 (fibroblast growth factor 2): marker, IEP PMID:29660336
- PIK3CA (phosphatidylinositol-4,5-bisphosphate 3-kinase catalytic subunit alpha): marker, IEP PMID:27188433
- MIR21 (microRNA 21): marker, IEP PMID:27188433; IEP PMID:22638884
- XRCC1 (X-ray repair cross complementing 1): implicated, IAGP PMID:24345911
- SEC14L3 (SEC14 like lipid binding 3): implicated via orthology, IEA based on SEC14 (Sce)
- LZTS1 (leucine zipper tumor suppressor 1): implicated, IAGP PMID:10097140
- TNFAIP3 (TNF alpha induced protein 3): implicated, IAGP PMID:25354935; IAGP PMID:26598072
- IL5 (interleukin 5): marker via orthology, IEA based on Il5 (Rno)
- SEC14L4 (SEC14 like lipid binding 4): implicated via orthology, IEA based on SEC14 (Sce)
- CYP1A1 (cytochrome P450 family 1 subfamily A member 1): implicated, IAGP PMID:11833070; IAGP PMID:26782562
- BHLHE41 (basic helix-loop-helix family member e41): marker, IEP PMID:29890466
- SEC14L2 (SEC14 like lipid binding 2): implicated via orthology, IEA based on SEC14 (Sce)
- GPX3 (glutathione peroxidase 3): implicated, IDA PMID:33292587
- IL1R2 (interleukin 1 receptor type 2): implicated, IAGP PMID:31744444
- SEC14L1 (SEC14 like lipid binding 1): implicated via orthology, IEA based on SEC14 (Sce)
- CXCL1 (C-X-C motif chemokine ligand 1): marker via orthology, IEA based on Cxcl1 (Rno)
- IL10 (interleukin 10): marker, IEP PMID:26603620
- PTEN (phosphatase and tensin homolog): implicated, IMP PMID:20378992 | marker, IEP PMID:27188433
- CTNNA1 (catenin alpha 1): marker via orthology, IEA based on Ctnna1 (Rno)
- CXCL2 (C-X-C motif chemokine ligand 2): marker via orthology, IEA based on Cxcl1 (Rno)
- AKT1 (AKT serine/threonine kinase 1): marker, IEP PMID:27188433

Further genes annotated to more specific terms (135):
ABL1, ACOD1, ARID1A, ATM, AXIN1, AZGP1, AZIN1, BCL2, BECN1, BIRC3, BMI1, BMP6, BRCA1, BRCA2, BST2, CA12, CALR, CASP8, CBX8, CDC5L, CDKN2B, CHRNA5, CHRNA7, CHRNB4, CLPTM1L,
COL14A1, CTSB, CXCL8, CXCR4, CYP19A1, CYP1B1, CYP26A1, DAB2IP, DCC, DNMT3B, DPP4, EFNB2, EGFR, EHMT1, EHMT2, EMX2, EPB41L3, EPHB4, ERBB4, ERCC1, EZH2, FANCA, FAP, FAS, FAT1,
FES, FGFR4, FOXA1, FOXP1, FUBP1, GHRL, GPX7, GRB7, GSTP1, HEIH, HOXB7, HTRA1, IDH2, JAK2, JUNB, KAT2B, KDM4C, KDM5B, KDM6A, KDR, KMT2C, KMT2D, KRT14, KRT16, KRT7,
MAP3K1, MBD4, MGMT, MIR10A, MIR127, MIR193A, MIR31, MIR31HG, MIR432, MIR4458, MIR494, MLH1, MMP1, MMP12, MMP14, MMP2, MMP3, MMP9, MSH2, NOS3, PAGR1, PBX3, PSMB9, PTCH1, PTGER2,
PTGER3, PTGER4, PTGES, PTGS1, PTGS2, PTPRT, RHBDF2, RICTOR, RNF6, RUNX1, RUNX2, RUNX3, SETD5, SLC16A10, SLC1A5, SLC67A1, SLC7A5, SMO, SOCS1, SOD2, SPEN, STAT3, SULT1A1, TAP1, TAP2,
TERT, TET2, TET3, TGFBR2, TNFRSF10A, TP53, VDR, WRAP53, WWOX, XPO1

Identifier: DOID:5041
Synonyms: esophagus cancer; malignant tumor of esophagus
Parent terms: is a gastrointestinal system cancer; is a Esophageal Neoplasms
Child terms with annotated genes: palmoplantar keratoderma-esophageal carcinoma syndrome (1); esophageal carcinoma (144)
